Signaling by NOTCH1 HD Domain Mutants in Cancer
Homo sapiens, miEAA, miRPathDB Reactome mature

microRNAs (18):
hsa-miR-30b-5p, hsa-miR-200c-3p, hsa-miR-130a-3p, hsa-miR-301b-3p, hsa-miR-6716-5p, hsa-miR-410-3p, hsa-miR-653-5p, hsa-miR-130b-3p, hsa-miR-30c-5p, hsa-miR-3666, hsa-miR-23b-3p, hsa-miR-454-3p, hsa-miR-488-3p, hsa-miR-6730-5p, hsa-miR-296-5p, hsa-miR-4295, hsa-miR-449a, hsa-miR-301a-3p
